microRNA set: negative regulation of stress fiber assembly
Species: Mus musculus
Database: miEAA, miRPathDB GO Biological process mature

microRNAs (2):
- mmu-miR-142a-5p
- mmu-miR-186-5p
